Progenitor cell, Brain, Glioblastoma
Homo sapiens, CellMarker 2.0

Cell Ontology: CL:0011026
Papers: The different role of YKL-40 in glioblastoma is a function of MGMT promoter methylation status. Cell death & disease 2020 (PMID 32820151) | Characterization and oncolytic virus targeting of FAP-expressing tumor-associated pericytes in glioblastoma. Acta neuropathologica communications 2020 (PMID 33308315) | Neoadjuvant PD-1 blockade induces T cell and cDC1 activation but fails to overcome the immunosuppressive tumor associated macrophages in recurrent glioblastoma. Nature communications 2021 (PMID 34836966) | Single-cell landscapes of primary glioblastomas and matched explants and cell lines show variable retention of inter- and intratumor heterogeneity. Cancer cell 2022 (PMID 35303420)
Tissue: Brain
Condition: Glioblastoma

Marker genes (8):
- TCF7 (transcription factor 7): experiment (PMID 34836966)
- IL7R (interleukin 7 receptor): experiment (PMID 34836966)
- NES (nestin): experiment (PMID 35303420)
- Nestin: experiment (PMID 32820151, 33308315)
- SOX2 (SRY-box transcription factor 2): experiment (PMID 35303420)
- CCR7 (C-C motif chemokine receptor 7): experiment (PMID 34836966)
- OLIG2 (oligodendrocyte transcription factor 2): experiment (PMID 35303420)
- DCX (doublecortin): experiment (PMID 35303420)
